Organism: Mus musculus
Source: Mouse Genome Informatics, Mammalian Phenotype annotations of single-gene genotypes

Genes whose perturbation gives this phenotype (5):
- Fgf9 (fibroblast growth factor 9): Fgf9<tm1Dor>/Fgf9<tm1Dor> PMID:11290325
- Map3k4 (mitogen-activated protein kinase kinase kinase 4): Map3k4<byg>/Map3k4<byg> PMID:19753101
- Nr0b1 (nuclear receptor subfamily 0, group B, member 1): Nr0b1<tm1Lja>/Y PMID:15944188
- Sry (sex determining region of Chr Y): X/Sry<POS> PMID:7089579; X/Sry<CB> PMID:7089579
- Zfpm2 (zinc finger protein, multitype 2): Zfpm2<tm1Sho>/Zfpm2<+> PMID:17848526

Phenotype: ovotestis
state in which a single recognizable gonad contains both testicular and ovarian tissue
Identifier: MP:0002996
Parent terms: is a abnormal primary sex determination; is a abnormal reproductive system development
